# increased pancreatic acinar cell carcinoma incidence

Organism: Mus musculus
Source: Mouse Genome Informatics, Mammalian Phenotype annotations of single-gene genotypes

greater than the expected number of an adenocarcinoma arising from cells of the pancreas that secrete digestive enzymes, occurring in a specific population in a given time period

Genes whose perturbation gives this phenotype (1):
- Bhlha15 (basic helix-loop-helix family, member a15): Bhlha15<tm2(Kras)Skz>/Bhlha15<+> PMID:16397237

Identifier: MP:0008780
Synonyms: increased pancreatic acinar cell adenocarcinoma incidence
Parent terms: is a increased pancreas tumor incidence; is a increased adenocarcinoma incidence
